# opiate dependence

Organism: Mus musculus
Source: Alliance of Genome Resources disease annotations
Evidence codes: IEA electronic annotation

A drug dependence that involves the continued use of opiate drugs despite despite problems related to use of the substance.

Associated genes (36):
- Abcb1a (ATP-binding cassette, sub-family B member 1A): implicated via orthology, IEA based on ABCB1 (Hsa)
- Abcb1b (ATP-binding cassette, sub-family B member 1B): implicated via orthology, IEA based on ABCB1 (Hsa)
- Akt1 (Akt serine/threonine kinase 1): marker via orthology, IEA based on Akt1 (Rno)
- Ankk1 (ankyrin repeat and kinase domain containing 1): implicated via orthology, IEA based on ANKK1 (Hsa)
- Arrb2 (arrestin, beta 2): marker via orthology, IEA based on ARRB2 (Hsa)
- Avp (arginine vasopressin): marker via orthology, IEA based on AVP (Hsa)
- Bdnf (brain derived neurotrophic factor): marker via orthology, IEA based on BDNF (Hsa)
- Bmper (BMP-binding endothelial regulator): implicated via orthology, IEA based on BMPER (Hsa)
- C3 (complement component 3): marker via orthology, IEA based on C3 (Hsa)
- C9 (complement component 9): implicated via orthology, IEA based on C9 (Hsa)
- Comt (catechol-O-methyltransferase): implicated via orthology, IEA based on COMT (Hsa)
- Crp (C-reactive protein, pentraxin-related): marker via orthology, IEA based on CRP (Hsa)
- Cyp2d10 (cytochrome P450, family 2, subfamily d, polypeptide 10): implicated via orthology, IEA based on CYP2D6 (Hsa)
- Cyp2d11 (cytochrome P450, family 2, subfamily d, polypeptide 11): implicated via orthology, IEA based on CYP2D6 (Hsa)
- Cyp2d12 (cytochrome P450, family 2, subfamily d, polypeptide 12): implicated via orthology, IEA based on CYP2D6 (Hsa)
- Cyp2d22 (cytochrome P450, family 2, subfamily d, polypeptide 22): implicated via orthology, IEA based on CYP2D6 (Hsa)
- Cyp2d26 (cytochrome P450, family 2, subfamily d, polypeptide 26): implicated via orthology, IEA based on CYP2D6 (Hsa)
- Cyp2d34 (cytochrome P450, family 2, subfamily d, polypeptide 34): implicated via orthology, IEA based on CYP2D6 (Hsa)
- Cyp2d40 (cytochrome P450, family 2, subfamily d, polypeptide 40): implicated via orthology, IEA based on CYP2D6 (Hsa)
- Cyp2d9 (cytochrome P450, family 2, subfamily d, polypeptide 9): implicated via orthology, IEA based on CYP2D6 (Hsa)
- Drd2 (dopamine receptor D2): implicated via orthology, IEA based on DRD2 (Hsa)
- Gal (galanin and GMAP prepropeptide): implicated via orthology, IEA based on GAL (Hsa)
- Galr1 (galanin receptor 1): implicated via orthology, IEA based on GALR1 (Hsa)
- Grk2 (G protein-coupled receptor kinase 2): marker via orthology, IEA based on GRK2 (Hsa)
- Grk6 (G protein-coupled receptor kinase 6): marker via orthology, IEA based on GRK6 (Hsa)
- Nav3 (neuron navigator 3): implicated via orthology, IEA based on NAV3 (Hsa)
- Ngf (nerve growth factor): implicated via orthology, IEA based on NGF (Hsa)
- Npy1r (neuropeptide Y receptor Y1): implicated via orthology, IEA based on NPY1R (Hsa)
- Ntsr1 (neurotensin receptor 1): implicated via orthology, IEA based on NTSR1 (Hsa)
- Oprd1 (opioid receptor, delta 1): implicated via orthology, IEA based on OPRD1 (Hsa)
- Oprk1 (opioid receptor, kappa 1): implicated via orthology, IEA based on OPRK1 (Hsa)
- Oprm1 (opioid receptor, mu 1): implicated via orthology, IEA based on OPRM1 (Hsa)
- Pdyn (prodynorphin): implicated via orthology, IEA based on PDYN (Hsa)
- Pomc (pro-opiomelanocortin-alpha): marker via orthology, IEA based on POMC (Hsa)
- Ttc9 (tetratricopeptide repeat domain 9): implicated via orthology, IEA based on TTC9 (Hsa)
- Vegfa (vascular endothelial growth factor A): implicated via orthology, IEA based on VEGFA (Hsa)

Further genes annotated to more specific terms (77):
Abat, Ache, Adra1a, Adra2a, Ago2, Aldh2, Ap2m1, Arc, Atp2b1, Bax, Bche, Bcl2, Cartpt, Chrm2, Cnr1, Creb1, Crh, Crhbp, Crhr1, Ctnnb1, Cyp2b10, Cyp2b13, Cyp2b19, Cyp2b23, Cyp2b9,
Cyp2c29, Cyp2c37, Cyp2c38, Cyp2c39, Cyp2c50, Dbi, Dlg4, Drd1, Drd3, Drd4, Fadd, Fas, Fkbp5, Fos, Fosb, Gabbr1, Gabrb3, Gabrg2, Gad1, Gad2, Gdnf, Gria1, Gria2, Gria3, Grin1,
Grin2a, Grin2b, Grm2, Grm5, Hcrt, Htr3a, Il6, Kcnj6, Mapk1, Mapk3, Mc4r, Ncam1, Nps, Npsr1, Npy5r, Nr3c1, Nr3c2, Ntrk2, Oprl1, Penk, Pnoc, Slc6a3, Th, Tnf, Tph1,
Tph2, Ttc12

Identifier: DOID:2559
Synonyms: Disorder, Opioid-Related; Narcotic Abuse; Narcotic Abuses; Narcotic Addiction; Narcotic Dependence; ODS1
Parent terms: is a Narcotic-Related Disorders; is a drug dependence
Child terms with annotated genes: morphine dependence (33); heroin dependence (73)
